primary open angle glaucoma
Drosophila melanogaster, Alliance of Genome Resources disease annotations

An open-angle glaucoma that is characterized by the absence of any apparent obstruction of aqueous outflow through the trabecular meshwork with gonioscopy, but often with elevated intraocular pressure.

Identifier: DOID:1070
Synonyms: chronic simple glaucoma; POAG
Parent terms: is a open-angle glaucoma
Child terms with annotated genes: juvenile glaucoma (2)
Evidence codes: IEA electronic annotation

Associated genes (35):
- Ama (Amalgam): implicated via orthology, IEA based on NTM (Hsa)
- CG6867 (uncharacterized protein): implicated via orthology, IEA based on MYOC (Hsa)
- CG9799 (uncharacterized protein): implicated via orthology, IEA based on WDR36 (Hsa)
- DIP-alpha (Dpr-interacting protein alpha): implicated via orthology, IEA based on NTM (Hsa)
- DIP-beta (Dpr-interacting protein beta): implicated via orthology, IEA based on NTM (Hsa)
- DIP-epsilon (Dpr-interacting protein epsilon): implicated via orthology, IEA based on NTM (Hsa)
- DIP-eta (Dpr-interacting protein eta): implicated via orthology, IEA based on NTM (Hsa)
- DIP-gamma (Dpr-interacting protein gamma): implicated via orthology, IEA based on NTM (Hsa)
- DIP-iota (Dpr-interacting protein iota): implicated via orthology, IEA based on NTM (Hsa)
- DIP-kappa (Dpr-interacting protein kappa): implicated via orthology, IEA based on NTM (Hsa)
- DIP-lambda (Dpr-interacting protein lambda): implicated via orthology, IEA based on NTM (Hsa)
- DIP-theta (Dpr-interacting protein theta): implicated via orthology, IEA based on NTM (Hsa)
- DIP-zeta (Dpr-interacting protein zeta): implicated via orthology, IEA based on NTM (Hsa)
- Gs1 (Glutamine synthetase 1): marker via orthology, IEA based on GLUL (Hsa)
- Gs2 (Glutamine synthetase 2): marker via orthology, IEA based on GLUL (Hsa)
- GstT1 (Glutathione S transferase T1): implicated via orthology, IEA based on GSTT1 (Hsa)
- GstT2 (Glutathione S transferase T2): implicated via orthology, IEA based on GSTT1 (Hsa)
- GstT3 (Glutathione S transferase T3): implicated via orthology, IEA based on GSTT1 (Hsa)
- GstT4 (Glutathione S transferase T4): implicated via orthology, IEA based on GSTT1 (Hsa)
- Gycalpha99B (Guanylyl cyclase alpha-subunit at 99B): implicated via orthology, IEA based on Gucy1a1 (Mmu)
- key (kenny): implicated via orthology, IEA based on OPTN (Hsa)
- Loxl2 (Lysyl oxidase-like 2): implicated via orthology, IEA based on LOXL1 (Hsa)
- Nos (Nitric oxide synthase): implicated via orthology, IEA based on NOS3 (Hsa)
- Octbeta2R (Octopamine beta2 receptor): implicated via orthology, IEA based on ADRB2 (Hsa)
- Octbeta3R (Octopamine beta3 receptor): implicated via orthology, IEA based on ADRB2 (Hsa)
- Ogg1 (8-oxoguanine DNA glycosylase): implicated via orthology, IEA based on OGG1 (Hsa)
- Opa1 (Optic atrophy 1): implicated via orthology, IEA based on OPA1 (Hsa)
- p53 (p53): implicated via orthology, IEA based on TP53 (Hsa)
- sax (saxophone): implicated via orthology, IEA based on ACVR1 (Hsa)
- Sod2 (Superoxide dismutase 2 (Mn)): implicated via orthology, IEA based on SOD2 (Hsa)
- spo (spook): implicated via orthology, IEA based on CYP1B1 (Hsa)
- spok (spookier): implicated via orthology, IEA based on CYP1B1 (Hsa)
- Tehao (tehao): implicated via orthology, IEA based on TLR4 (Hsa)
- Tl (Toll): implicated via orthology, IEA based on TLR4 (Hsa)
- Tsp (Thrombospondin): implicated via orthology, IEA based on THBS1 (Hsa)

Further genes annotated to more specific terms (1):
toy
